# PMC2846156__F3

Organism: Homo sapiens
Source: Harmonizome dataset PFOCR Pathway Figure Associations 2024
Set type: pathway
Association: protein-pathway associations extracted from figures in published literature
Measurement: association by literature curation

Therapeutic Targeting of Toll-Like Receptors for Infectious and Inflammatory Diseases and Cancer (Pathway Figure Optical Character Recognition, )

Genes (9):
TRAF3, TLR4, FADD, IRF7, MAL, TBK1, TRAF6, IRF3, BTK

Study: PMC2846156
Link: https://pfocr.wikipathways.org/figures/PMC2846156__F3.html
